# retinitis pigmentosa 91

Organism: Drosophila melanogaster
Source: Alliance of Genome Resources disease annotations
Evidence codes: IEA electronic annotation

A retinitis pigmentosa characterized by night blindness and constriction of visual fields, with bone-spicule pigmentation, attenuation of retinal vessels, and optic disc pallor on funduscopy that has material basis in heterozygous mutation in the IMPG1 gene on chromosome 6q14.

Associated genes (1):
- ldd (lipid droplet defective): implicated via orthology, IEA based on ABCA4 (Hsa)

Identifier: DOID:0061106
Synonyms: BCAMD; benign concentric annular macular dystrophy; bull's eye maculopathy; Concentric Annular Macular Dystrophy; MCDCA; RP91
Parent terms: is a autosomal dominant disease; is a retinitis pigmentosa; is a macular degeneration
